Cone Dystrophy
Homo sapiens, Enrichr library GeDiPNet 2023

Set type: genes associated with a disease
Resource: http://gedipnet.bicnirrh.res.in/

Genes (25):
ABCA4, ABHD12, AIPL1, ARL6, BBS2, BBS5, CABP4, CERKL, CFAP410, CNGA3, CNGB3, CNNM4, GNAT2, GUCA1A, GUCY2D, KCNV2, NMNAT1, PDE6C, PDE6H, PITPNM3, POMZP3, PRPH2, RAB28, RPGR, SRD5A3
